pyridoxamine phosphate oxidase activity
Dictyostelium discoideum, Gene Ontology annotations

Catalysis of the reaction: pyridoxamine 5'-phosphate + H2O + O2 = pyridoxal 5'-phosphate + NH4+ + H2O2. This activity can also oxidize pyridoxine 5'-phosphate to pyridoxal 5'-phosphate + H2O2.

Identifier: GO:0004733
Parent terms: is a oxidoreductase activity, acting on the CH-NH2 group of donors, oxygen as acceptor
Aspect: molecular function
Evidence codes: IBA biological aspect of ancestor; IEA electronic annotation; ISS sequence or structural similarity

Genes annotated directly (1):
- DDB_G0278107 (pyridoxamine-5'-phosphate:oxygen oxidoreductase): enables, IEA; ISS; IBA
